Organism: Dictyostelium discoideum
Source: Gene Ontology annotations
Aspect: biological process
Evidence codes: IMP mutant phenotype

Genes annotated directly (1):
- I6KA (inositol phosphate kinase): acts upstream of or within, IMP PMID:13678580

GO term: cellular response to cAMP
Any process that results in a change in state or activity of a cell (in terms of movement, secretion, enzyme production, gene expression, etc.) as a result of a cAMP (cyclic AMP, adenosine 3',5'-cyclophosphate) stimulus.
Identifier: GO:0071320
Synonyms: cellular response to 3',5' cAMP; cellular response to 3',5'-cAMP; cellular response to adenosine 3',5'-cyclophosphate; cellular response to cyclic AMP
Parent terms: is a response to cAMP; is a cellular response to nitrogen compound; is a cellular response to oxygen-containing compound
